Organism: Homo sapiens
Source: miEAA, miRTarBase mature

microRNAs (93):
hsa-miR-103a-3p, hsa-miR-1250-3p, hsa-miR-1277-5p, hsa-miR-128-3p, hsa-miR-129-5p, hsa-miR-1305, hsa-miR-1321, hsa-miR-138-2-3p, hsa-miR-142-5p, hsa-miR-1468-3p, hsa-miR-149-3p, hsa-miR-16-5p, hsa-miR-181b-5p, hsa-miR-186-5p, hsa-miR-190a-3p, hsa-miR-204-5p, hsa-miR-205-3p, hsa-miR-211-3p, hsa-miR-211-5p, hsa-miR-2114-5p, hsa-miR-216a-3p, hsa-miR-27a-3p, hsa-miR-27b-3p, hsa-miR-30a-3p, hsa-miR-30d-3p,
hsa-miR-30e-3p, hsa-miR-3133, hsa-miR-3163, hsa-miR-340-5p, hsa-miR-3681-3p, hsa-miR-376a-3p, hsa-miR-376b-3p, hsa-miR-3973, hsa-miR-4270, hsa-miR-4441, hsa-miR-4449, hsa-miR-4470, hsa-miR-4511, hsa-miR-4668-3p, hsa-miR-4711-5p, hsa-miR-4728-5p, hsa-miR-4729, hsa-miR-4739, hsa-miR-4755-5p, hsa-miR-4756-5p, hsa-miR-4760-3p, hsa-miR-486-3p, hsa-miR-487a-5p, hsa-miR-487b-5p, hsa-miR-5000-5p,
hsa-miR-5006-3p, hsa-miR-5011-5p, hsa-miR-507, hsa-miR-513a-5p, hsa-miR-5197-5p, hsa-miR-520d-5p, hsa-miR-520g-3p, hsa-miR-520h, hsa-miR-524-5p, hsa-miR-532-5p, hsa-miR-545-3p, hsa-miR-548ac, hsa-miR-548ae-3p, hsa-miR-548ah-3p, hsa-miR-548aj-3p, hsa-miR-548am-3p, hsa-miR-548aq-3p, hsa-miR-548bb-3p, hsa-miR-548c-3p, hsa-miR-548d-3p, hsa-miR-548h-3p, hsa-miR-548j-3p, hsa-miR-548p, hsa-miR-548x-3p, hsa-miR-548z,
hsa-miR-557, hsa-miR-5588-3p, hsa-miR-5590-3p, hsa-miR-607, hsa-miR-623, hsa-miR-630, hsa-miR-642b-5p, hsa-miR-6502-3p, hsa-miR-659-3p, hsa-miR-6754-5p, hsa-miR-676-5p, hsa-miR-6785-5p, hsa-miR-6805-5p, hsa-miR-6832-3p, hsa-miR-6883-5p, hsa-miR-7112-3p, hsa-miR-7844-5p, hsa-miR-98-5p

microRNA set: ZFHX3
